# ZRANB2

Organism: Homo sapiens
Source: miEAA, miRTarBase mature

microRNAs (16):
- hsa-miR-129-5p
- hsa-miR-16-5p
- hsa-miR-203b-3p
- hsa-miR-3154
- hsa-miR-32-3p
- hsa-miR-3529-5p
- hsa-miR-379-5p
- hsa-miR-3927-3p
- hsa-miR-4508
- hsa-miR-5090
- hsa-miR-6727-5p
- hsa-miR-6775-5p
- hsa-miR-6831-5p
- hsa-miR-7158-3p
- hsa-miR-877-3p
- hsa-miR-887-3p
